Organism: Homo sapiens
Source: Harmonizome dataset CTD Gene-Disease Associations (part 3 of 3)
Set type: disease
Association: gene-disease associations by manual literature curation
Measurement: association by literature curation

Genes, continued:
KCNE1, RPL27A, FGL2, FNBP1, RAD23A, CYP21A2, DLGAP4, WNT10A, FANCL, UBA5, UBA2, BUB3, NIF3L1, CBX1, OS9, TMED3, HNRNPC, REST, METRN, MTFR1, ATP6V0A1, ME2, MOXD1, AKTIP, CDCP1,
GIT2, APCDD1, CDK14, MAGED1, COXFA4, NDUFA1, ARSA, SNAP29, OSBPL3, OSR2, NUP54, NUAK1, TCP11L2, TM6SF1, PEX3, NPHP4, DEPDC1, B4GALT6, ST3GAL2, EMILIN2, SMPX, GLP1R, CAPN6, RNF144B, YPEL2,
ACOT11, ZBED8, IL34, PMCH, MPP3, LPCAT4, CHCHD7, XIRP1, CHST12, GPS2, CD248, HOXD9, UBQLN4, KCNK6, POLDIP2, FBXO33, MRPS23, FNIP2, ANGEL2, RASL12, CEP78, EIF3J, NUP62CL, UROS, POLL,
GALNT4, STN1, BMERB1, THSD4, ZC3H7A, GPD1L, VPS8, DENND5B, LIN37, CYB561D1, ZNF503, IAH1, SLC16A5, POLR2B, SETDB2, TMEM9, STARD7, RNF183, MYL10, CEP83, SCEL, NR1D2, CYB5R3, ETFA, OPRL1,
UGT1A3, BIN1, ALDH18A1, FUT8, NF1, CAPRIN1, RPS3, CRISP3, ATCAY, SPRR2E, UFSP2, KRTAP3-1, GPN1, CYP11B2, DDHD1, FKBP10, WNT10B, RTN1, WDR12, PSMD13, AGXT2, ULK1, KPNA1, PCF11, BCKDK,
KIF18B, INPP5D, ANXA8, CTDSPL, MSRB1, RBP7, GTPBP4, WLS, ACIN1, CHGB, SLC16A4, PDE7B, SEPTIN9, MYO7A, ARAP2, COL4A5, QPRT, PITPNM1, PPP2R5A, TLE3, IRF4, PLCB3, PCBP1, PRRC2C, LAT,
PLD2, TNFRSF25, NRXN1, ADH5, MDM4, SULT1A3, RDX, DUSP8, GSTA5, UGT2B15, KNG1, ALDH1A2, LRRC26, PLAC9, USP12, AARD, ENTPD3, ADNP2, B4GALT7, PRKAR1B, PSTPIP2, TOPORS, TRPV5, MRPL53, PARP8,
UPK3A, SZRD1, MICAL3, TMEM59L, REXO4, COXFA4L3, NPVF, MCRIP2, ATP23, LSAMP, FCHO2, MKRN2, TBC1D17, TMEM132A, GALNT12, ESF1, MED6, TOR2A, METTL21A, ACRBP, DDX54, DCHS1, ILKAP, FBXW2, B3GALT1,
RGS7BP, ATG2B, RC3H2, PWWP3B, RER1, MORF4L1, SH3D19, SMTNL2, VDAC3, TBC1D24, DLG1, MAP3K7, TPP1, PER3, CORO1A, SOX18, SRSF5, CDK7, GZMB, THBS2, MUC5AC, RASSF1, GSTM4, CPEB3, MEIS1,
TLE5, PPIH, LRRN3, TMBIM1, SGPL1, SPATA7, WDR46, ATOSA, GP1BB, GNG7, RPRM, FZD6, SCN3B, RNF145, ATP6V1C1, FAF1, USPL1, STAG1, CPAP, CDR2, CEP57, RUVBL2, GFI1, NR2C1, CORO1C,
SLC30A2, GFOD1, EPC1, PKMYT1, HYAL1, SEC23B, BTC, HEATR1, METRNL, MADD, SMN1, NDUFS2, NKX2-1, RPS13, RRAGC, FAABTP, PLEKHA1, HEBP1, PPM1G, RPS27A, SAMD9L, KAT6B, TMEM43, GTF2B, ELOVL7,
SEMA4A, PIP5K1B, YPEL1, SLC9A1, HLA-B, LPO, CLCN3, LASP1, IRAK2, CDA, TLR6, BRAF, UBE2J1, SAMD4A, MMAB, AGPS, GPC4, CHCHD6, HLA-DQA1, MUC4, SERPINA5, PTGES2, MANEA, HDLBP, SLC27A3,
LIMK1, UAP1, NXF1, ATOX1, SNTG2, NOVA1, RHPN2, PATJ, ASPG, SGPP1, BTD, TMEM176B, MYCBP, GASK1B, TBL1X, CUL1, IDS, PGLYRP1, SOCS5, TRIOBP, NEBL, SEM1, GTF2IRD1, SUOX, CHRM2,
AGXT, ALDH1L1, ANKRD37, MMP8, FLCN, SLC39A10, TTC3, IVD, ATF1, KCNJ2, ADCY4, TAF4B, CALCOCO1, DSC3, MUC16, GPR18, LPAR3, SLC8A3, GALNT16, NEUROD2, PIKFYVE, SLC37A2, MAP7D1, IL11RA, COG8,
CD72, FHOD3, ZBTB7B, DIAPH2, MGA, DPH2, CEP128, SAMD9, ARFRP1, TRMU, KCTD20, GLT1D1, TMEM68, RNFT1, CNOT12, EDA2R, ARHGAP28, MRPL40, CMTM3, TAF6, TSPAN31, ALG9, NAP1L4, EXOSC7, LRRFIP2,
HS3ST3B1, CCDC28A, FAM117A, AMDHD1, HOXD13, DTNBP1, LANCL2, SNAI3, SLC2A10, TRIM47, HBS1L, SFXN5, CEP152, ATP5MK, AOPEP, ENOPH1, RAE1, DPF3, RAB11FIP2, MAK16, RXYLT1, PRRT1, GATA6, WDR62, CC2D1B,
CACHD1, HRH1, SLC47A2, SIT1, PIANP, MAB21L4, ITGA9, CEND1, SNX30, SPATA3, IER3IP1, CMTM5, TCP11, FBXW4, FAM167B, CYBC1, SPRR2G, C4B, AZIN1, YWHAQ, MRAS, CHAF1A, BMPR2, KDM1A, SCHIP1,
PPT1, TNNT1, PSMD14, SEL1L3, WDR4, FXN, SLC32A1, GGPS1, KMO, PIN1, PURA, IL32, PXDN, FARS2, NKD1, INTS6, SURF4, COQ3, BMAL2, SGK3, SLC16A2, MATK, GPR155, UCN, COL4A6,
SMARCA5, ING1, ACP1, MORF4L2, SYVN1, CDS1, SH2B3, MKLN1, TBC1D8, TMEM106B, SATB2, GABRG2, DPYD, SELL, TP53I3, ENDOG, HYOU1, DPYSL2, RAC2, GRPEL1, MSN, NME2, H2AC6, RYR1, VDAC2,
KYAT1, PPM1D, TP63, SERF2, FUT2, AFF3, ABCB7, THNSL1, PDXDC1, EVA1B, CST8, EXTL1, MIR10B, PIN4, ZC3H3, LYPD6, MMRN1, SUGP2, MPP2, NAALAD2, PRDM16, SGTA, FBXW5, SH3RF2, PAX7,
SCOC, AKR1C4, AMN1, PMPCA, SERGEF, POLR2G, ANAPC11, TBC1D7, GATA5, CEP85, OTUD5, ERGIC3, WDR11, NLE1, POGK, ANKMY2, PCDH10, CCDC25, TMEM64, RAB40C, LRRC41, FCF1, CHMP2A, TTYH2, CRYBG3,
ARHGEF9, USP39, SYTL4, SCLT1, IRX2, PITX3, TMC7, RAB26, KAT5, PCDH8, FMN1, NUDT6, TBX15, HEATR3, SERPINA11, NIPSNAP3A, POMP, GAPVD1, CBLN2, SLAMF9, MRC2, DYNLRB1, ACYP2, CTDSPL2, TMEM163,
TIAL1, EOMES, DNPH1, AQP11, TBX1, THNSL2, NPHS2, BRD8, OGFRL1, ATP5PF, PPP2R1B, CSPG4, PIP4K2A, ABHD1, DNAJB2, CAPZB, CD3G, PBX2, SLC44A1, TUSC3, RUVBL1, ARRDC4, LZTFL1, KCNJ1, RNF43,
DPEP1, WNT3A, PARP2, MUTYH, STK17A, CCKAR, SIX1, DNAJC2, DDX46, SLC35D1, RPS16, IRF2, SERTAD2, DAO, MPDZ, SMC3, PCCB, AP1G1, PSMD12, LRP2, LCP1, PRDX4, ADH7, ERCC5, FLNA,
PSEN1, ANG, PSME1, TXNRD2, ABCE1, WNT2, CDC37, PLCD1, JARID2, FERMT2, SCN9A, CHRNA1, WNT7A, MALT1, SRRM2, CYP46A1, TIMP4, UQCRB, ATP6V0D2, AGPAT2, AHSA1, CKAP2L, PAIP1, ST8SIA4, CORO2A,
PLXNB2, PGAP2, NCF4, PDIA5, CELF1, SLC26A1, SCG2, SUCLA2, CAMK1, EIF2B4, FRMD6, OAS2, RAB11A, NTHL1, RMI2, CSDC2, ZDHHC23, ALMS1, MAGEE1, MAB21L2, AFAP1L2, HOXD3, ACSF2, TAMALIN, METTL27,
GSAP, H3C8, PLXND1, EVC, OSTF1, GPRASP1, OIT3, ADH6, PLEKHM1, NAPB, S100A2, CYTL1, SNX3, AQR, LYVE1, LMO3, SMAP1, MEGF6, MED21, CYB5R2, CD6, UCK1, WSCD1, FGFRL1, TRHDE,
FAP, COG6, PIM2, DLK2, VWA5A, USP48, RGMB, VGLL4, FKBPL, MEGF10, TSR1, ARL2BP, MTREX, LEPROT, TBC1D16, UBAP2L, PTPN9, SGTB, SAV1, PGAP1, LARS1, LUC7L2, FREM1, PIGK, ARFGAP3,
COMMD1, STX16, FKBP7, TMSB4X, PTPN6, ZFP36L2, GABBR2, SULT1B1, MIR302B, TRARG1, MIR663A, RANBP3L, POU6F1, BPIFB1, TAFA4, FAM199X, HOTAIR, CLDN16, ABI3, PLAC1, KLK9, ELAPOR1, SLURP1, MIR1915, PRIMA1,
HOXD12, KREMEN1, LINC00261, POU2AF3, COMMD6, CFAP97, VGLL1, POMGNT2, TACR1, AQP2, LPCAT3, G3BP1, USP9X, RGS9, CTSZ, PDP2, SRSF10, SPRED2, PKIA, TMED9, POLR3K, KLF7, LRPAP1, KPNA4, PCYT1A,
MST1, SF1, FGF12, SDHC, GALNT3, CLCF1, TIE1, CRYAA, SERPINF2, SLC3A1, MEF2D, PGAM2, DMGDH, TLE4, GRB7, SLC12A5, FGFBP1, CYP4F2, SLC22A8, ITGB6, RACK1, SORT1, SLC22A6, UOX, FAM111A,
P2RX2, CTCF, CBX7, IGFALS, DNAJC10, AQP8, GLRX3, BAIAP2, CPM, PIK3C2A, PIK3R5, KLHL21, VIPR1, CLEC2D, ACAD9, FARSB, FNBP1L, CHRNB1, COX15, GFPT1, AIFM2, DEPDC1B, NDUFS3, NDUFS8, E2F5,
PTPRJ, FARP1, MC1R, ASIC2, HEY2, BCL11A, CHST8, SYNGR2, SNRNP200, ZNF593, HSD17B8, RESP18, NEK9, ZHX1, TBPL1, GNG3, SNHG11, AGRP, ADM2, AGPAT1, NTAN1, TMSB15A, GPR17, WNT9A, PAIP2,
HOXB2, TUB, NPRL3, ESRRB, OLIG1, OSBPL7, KRCC1, PKP1, GJA3, RTKN2, RNF152, SLC22A15, ST8SIA3, PLCXD1, SNX24, CDK8, SUPT3H, NDUFC1, GSC, NLK, MTMR11, TMEM117, CARM1, SHROOM2, TMEM40,
GPRASP3, NSMCE4A, MGAT4B, VGLL3, HTATSF1, WNT6, PWP2, MAD2L2, NEGR1, RPP40, UBL5, SWAP70, CCDC28B, XPOT, TET1, OGFOD1, RBPMS2, CYSTM1, DAB2IP, TDRD3, SIRT7, SS18, BICC1, SRSF4, RNASEH1,
FAM171A1, NHLRC2, SCN7A, PPM1J, RPL29, POMGNT1, BTG3, RBM3, P4HA1, AKR1C2, LNPEP, RIN2, RBM25, SLC31A2, RPS24, CAMK2G, MIR34A, ACSM3, DDX6, PLA2G1B, SPINT2, STAG2, IRX5, SYNGR1, RAPH1,
SFTPD, GOSR2, MCCC2, PLCG1, MAL2, IL12RB1, GPM6A, RAB3B, TAF9B, DPP3, SLC16A6, MUCL1, ZNF117, CHST10, ATP5ME, AP3S1, TWIST2, TMC4, KCNMB1, KLRK1, TMEM14C, RRAGA, CASP14, ADPGK, LPCAT2,
PDSS2, FBXO11, LRRN1, PPP1R13L, KLHDC2, CHPF, RILPL2, FXR2, COPS5, KLK10, COMP, VPS26C, SNURF, TREH, SH2D4A, HOOK1, VPS29, KLHL2, CUEDC2, CNPY2, CCL27, MATN3, RASGEF1B, SEC22A, TMEM53,
ACTR1A, MAPK15, MRTO4, MAEA, GPAT4, SCTR, TAF5L, FILIP1, RASIP1, MB21D2, REPIN1, ERC1, DLL4, DLX4, HYCC1, PARP12, CA14, SNX1, NPY5R, NEU2, RSPO3, MARCHF5, LUC7L3, MRPL50, MICALL1,
TBX19, IFNAR1, PLXDC1, CLTRN, ARHGEF5, FMNL2, RBM19, P3H3, PIGC, HINT2, ACOT8, SVEP1, CHRD, RABEP1, GSE1, GDF11, CCNT1, SART3, RASAL1, BRMS1, DOK1, SPRR2B, STX17, NOC3L, CLDN14,
CHST13, DNASE1L1, BAHCC1, ATP6V1E2, MIR342, APOO, ACBD6, EID2B, PEDS1, GXYLT2, PADI3, NUDT14, PAX1, SRMS, MAPDA, C1QL1, CCDC122, MTG1, UBE3D, SPIN3, ADAM10, CTSE, IP6K2, EXT1, PRPH,
ENTPD2, WDR1, F11, CDC14B, PGM2L1, SPAG9, TRA2A, RBMX, SLC20A2, CNTNAP2, CPNE8, RIT1, TUFM, PYCR1, ACOT4, GNAI3, AASS, RAD18, CDCA2, P2RX7, CLDN3, CCR7, ERCC4, POLB, ITGA2B,
CD34, NUCKS1, SERPINB8, EPHA1, MRPL12, CYP2J2, XPO1, ANK2, PRDM1, LGR4, GTPBP2, POLQ, DNAJB11, DYNC1H1, NAB1, SRPK2, SIGMAR1, UBE2R2, FRAT1, CYSLTR2, TCEAL1, OLIG2, PRKAG1, CALCB, SGSM3,
SLC18A3, KYAT3, PXYLP1, PPP1R14C, SEC14L4, ITSN2, WDR47, DNAJC19, ELP1, MAT2B, SOWAHC, SETMAR, LRATD1, MECR, ZNF217, STARD10, IGSF11, LCP2, TMEM86A, XPR1, GTF2A2, CREB3, CRELD1, MAP4K3, MAP4K5,
YME1L1, RASSF7, BRI3BP, MOGAT2, SNX4, SEC61B, CALN1, RCHY1, EPC2, FUCA2, PNPT1, ELF4, RNF11, GGCT, EIF2B1, SLC4A11, CAPN10, PTPRH, MRPL2, UBXN1, AMY2A, PAK1IP1, KCNT1, NOP16, ARPC5,
VCPIP1, PCMTD2, USP47, NUP35, MCUB, STUB1, HPS3, PI4KB, SMPD3, ERCC2, NRAS, PLAGL1, SLC6A9, MTR, CPEB4, BRIP1, RAB27B, YBX3, PNN, CKLF, BRD2, TRIM24, ACAN, RALA, CSNK2B,
TRAF3, LYPLA1, INA, ANKRD10, TNFSF12, MYBL1, CUL3, HEBP2, FRY, PNPLA8, TNIK, PCDH20, CFAP65, C5AR2, MIR27A, PHYHIPL, STON1, ITGA11, PSMG4, RHBDL1, ZNF219, SYCN, SYTL1, TMEM222, MIF4GD,
RNF139, CRYGS, PKN3, RPS6KA6, SDF2, CNFN, OLFM3, FAM131B, FBXL8, ARHGEF40, VMA22, WRAP73, STARD3, MBIP, TUBGCP2, CRYBA2, RHBDL3, CHSY3, NIPAL1, UHRF2, UNC119B, EXOSC1, KMT5C, ABRACL, SSH3,
DRG1, CIC, DCUN1D5, PDZD11, CELF5, LYRM7, NELFCD, MYD88, PDYN, RLF, SYT7, HLA-DMB, NUP107, DONSON, CITED1, POU4F2, IGSF10, RABGEF1, MIR155, PHF3, SNAPC1, TMED7, SYNM, RAB40B, LLGL2,
LPAR6, SPTLC3, RASEF, PGM5, DBNDD2, HOXB9, MS4A6A, ACOT12, MCOLN1, MIR20B, PPP2R3A, LEFTY1, SLC26A11, NXT1, TMEM63A, FBXO2, FCGBP, MNT, ATP11A, ELF5, STK40, FOXL2, GUCA1A, VPS41, FRAS1,
AFDN, COX6B2, HCN3, OPN3, METTL1, TOR1AIP1, MCHR1, ARID1B, BTBD2, SLC7A10, UNC5C, PCSK4, WDR19, BCOR, NEDD1, POLR3B, TBC1D15, H3-3A, RND2, TSPAN33, GNPTAB, REEP1, SLC66A1, LETM1, GET1,
EYA3, SETD4, NRDC, CACNB4, FAM3C, TPST2, SPOCK3, E2F6, PBRM1, TMEM116, ASB9, IKBIP, TMEM106C, CD69, NTSR1, COCH, DNASE1L3, NDUFAB1, HIVEP2, CXCL13, TDG, SHANK2, HNRNPR, CARHSP1, UBQLN1,
GRK3, ASCL1, FGF8, VAMP8, YARS1, ARF4, MYO6, ARPC2, LPIN2, GABRA1, PTPN11, SLC8A1, CPEB2, STRA6, AADAT, TMED2, EEF1D, UBE2L3, TYRO3, RHBG, NDUFA7, GSPT1, CCR4, LAMA2, APOA2,
SYT2, SYNCRIP, KRT6A, PNP, PRKG2, TPCN2, ACTR2, SPP2, CRMP1, XPNPEP2, MNAT1, NGLY1, ADAM15, PPP1R13B, LSM4, SYNPO2, HK3, EED, BPNT2, PCDH17, ZFTRAF1, KIF3C, TMED4, CAMTA1, KAZALD1,
CTNNA2, MRPS28, FBXL5, COL11A2, CGGBP1, ATL1, FSTL3, CGN, PIAS3, RAB28, HUNK, GALNT6, POLE4, MLF2, COX11, CACNB2, UBE2M, TRAM2, MYOM1, FBXO3, VEZF1, TRAFD1, IL17RD, OSBPL2, RUNDC3B,
TNNT3, ARHGEF1, LRP10, NAAA, MSRB2, MIA, CEMIP2, TRMT6, STK25, MFSD1, SKIC8, CAPN7, MDC1, DLX2, SLC4A2, ANTXR2, SSR3, ACBD3, CCNH, PYGB, SLC16A7, DUSP14, GAA, LMAN1, CCR6,
SUMO1, ESCO2, PSPH, SUCLG2, TLR8, GUCA2A, FAM151A, MRGPRF, DBR1, NDNF, NLRC5, TMEM132D, ARL6IP6, INPP5B, PELP1, CRCT1, P4HA3, RLBP1, TBX5, AMY2B, PRR18, SFT2D2, RAB33A, USE1, PYGO1,
SYAP1, DENND2A, NR2C2AP, ZFPL1, TTLL10, NOP2, POLDIP3, MRPL47, MRPL48, ABHD17B, PCIF1, CIAO1, TIMM50, LIN54, SGIP1, SNX18, NRSN1, ELMOD2, MAST1, FOXJ3, CA11, C1orf21, MORN2, BMP8A, SH3BP5L,
COLGALT2, MRPL51, THAP2, RTCB, SLC9D1, MGAT4C, ETAA1, MAFG, PAX6, CHRM3, EPHB4, EPB41L3, GAS2L1, CDC42EP1, HLA-G, CDH23, LIAS, MTPN, MAGOH, CLEC4E, ERO1B, HSPG2, EMX2, DLL3, ECE2,
ZP3, SMYD2, SLTM, B4GALT5, IMPDH1, EXOSC5, ABCA12, SEMA7A, NRBP2, MGAT5, TICAM1, PLEKHH1, RNF141, FOXG1, PRCP, CLASP2, SSPN, RBP2, SDAD1, CENPQ, HACD3, NDUFB5, GMPPA, INTS7, CAND1,
MRPL23, RASSF3, MMP23B, QTMAN, IGHM, PNRC2, RPL39, SENP6, CORO1B, CCT4, SULT1A2, NOL8, ZNF207, UHMK1, NECAB1, EIF2B3, AP1B1, MTMR7, CGNL1, CNMD, CELA2A, ELOA, HIVEP3, SHROOM3, BATF3,
GPR35, GBP6, PDE4C, NFYB, RPL5, LSR, PTBP1, TCN2, PFKFB1, SMO, MTHFD1L, CD274, GAS5, SACS, RPL17, RECQL4, GATA1, HK1, ECHS1, ZPLD1, MYO7B, ZNF775, PLA2G4D, COL6A6, SKIL,
RIF1, CDH17, SCNN1B, DAPK3, DIABLO, SCGB1A1, NEFL, TJP2, CCT6A, H4C16, BAAT, ALS2, HES6, GFRA2, CDH5, NKX3-1, CCR3, PELI1, LCT, PAEP, ERBIN, ANO3, SLC17A2, TTC23, RIN3,
MOBP, PPA1, SREK1, TMEM33, CHRNA6, CDCA4, RASGRP2, CDYL, PREB, CEBPZ, WDR3, MRPS12, ATP6V0A2, GNG8, HIP1, TAF7, LACTB, CLCA2, CEP170, RNF146, MSRB3, MANBA, RHOJ, MEIG1, DYRK3,
CENPL, SH3GL3, STEAP2, MYL4, CHD9, LARP7, RAB24, YKT6, EBNA1BP2, MED10, LRPPRC, DUSP11, BCS1L, SPINK5, CHRNG, ADAMTS7, HABP2, GUK1, BCAP29, REG3G, TM6SF2, PTGFRN, MRPL4, ARID4A, RNMT,
CLDN23, ORC4, ABHD12, PHTF1, MYH2, MYH3, TRIB1, NSD2, USP14, TTN, ABCF1, IMPDH2, CCL21, ALOX15B, HRC, SEMA6B, SLFN13, OBSCN, TRIM9, LHX4, HIGD2A, RBM26, DROSHA, SNAPC4, SNX33,
FOXJ2, TMEM201, EXTL3, FBXO34, EPYC, RNFT2, TTYH1, TMEM150C, SLC27A6, TPK1, EIF3G, SMG6, ANGPTL1, LAG3, ACSM2A, LOXL3, EEF1AKMT2, HOXB3, SNF8, TTC4, CHCHD1, RCCD1, PAX4, GBF1, RWDD3,
RRN3, NEMP1, AKAP6, GMEB2, SEMA3D, FOXI2, CEP131, DPY19L3, POP4, TYW3, KLHDC7A, HS1BP3, KLHL18, CRNKL1, COPS6, MPND, SPIRE2, HELB, ASAP2, BCAP31, KCTD6, EFR3B, IQCB1, SUMF2, MRPL28,
SRFBP1, LYPD6B, TMEM9B, ZPR1, PIK3C2G, ADCY8, GPR146, SDCCAG8, AGAP1, SLC17A8, TEAD1, PDAP1, CSRNP2, HOXD1, CXCR5, ARIH2, TRRAP, ARHGEF6, CELSR3, UCHL3, GALNT2, FXYD6, CTTN, IDH3G, NMB,
CDK13, NMNAT2, PNOC, SHB, MCOLN2, SH3RF1, VARS1, SNRNP25, RCOR3, SELENOS, CTBS, MBD3, ARF1, GNPDA1, TLCD4, GINS3, PTS, TBC1D1, PRPF38B, RPS7, ZMYM3, BANP, GBP4, TCEA2, DGKZ,
MIB1, ABCB10, AKR1B10, TUBA1B, GNE, ALDH3B1, CXCR2, SDHA, NR2F6, PON3, UGT1A4, UQCRC2, RPS2, INSM1, FIS1, CLK3, UFM1, IRF2BP2, ASAH2, TRPM8, GALNT15, SOBP, JMY, CDKAL1, SPHK2,
RNF6, SFXN3, KMT2C, PPP1R9A, ROBO4, FGD1, NPHP1, HAPLN1, TRIP12, HCFC1, MOSPD1, SND1, CPEB1, CLMP, MND1, HS6ST2, IGSF9, HCLS1, RPS26, WDR6, TRIM54, GAB2, APPL2, IPO7, STARD13,
POLK, SLC25A24, EXOC6, RNF34, CPSF6, BIRC6, EIF6, VAMP4, GLCE, PCBD1, TMTC1, NETO2, PAK6, ING3, SSBP2, TRMT1, TOX, GYG1, ANKRA2, GPCPD1, STMN2, PANK3, BMPR1B, DLGAP2, MIR182,
POU3F3, DNAJC5B, SRSF3, NACC1, MRPS5, MIR210, BCORL1, PPIE, CRYBA4, MESP2, AFG2A, PSMG2, ALKBH2, DPM3, SPATA2, FHDC1, CRYBB1, LZTR1, DKKL1, OMG, ACKR2, DSEL, NOL10, ALG14, DPY30,
MARVELD3, MAST3, RTEL1, FBXL16, PTK7, TMEM74, ADAMTSL5, SPOCD1, IFT172, A4GALT, SLC26A6, RASL10B, PRKAG3, PYCR2, CAPN15, CTU2, ZIC5, CACNA1S, CACNG4, HNRNPLL, SLC18B1, DUSP18, INTS6L, SHROOM1, NOMO1,
RTTN, FAXDC2, YIPF1, CHST9, FAM241A, DPH3, DND1, ANKRD50, OCIAD1, KRTCAP3, AMIGO1, TASP1, SNRPB2, VOPP1, DDX51, SNX14, EFR3A, HMG20A, NOVA2, CBY1, DNTTIP1, LRCH1, NAGPA, STXBP4, MYOT,
COMMD8, NOTCH3, HNRNPK, AGRN, AGO2, GREM1, CBL, MPG, MEF2A, SERBP1, STAT4, SI, LY96, GK, TTPA, FBLN5, SLC15A1, ERBB4, TBL1XR1, CASP10, RPL23, PHACTR2, RFFL, GNS, AVIL,
PCDH18, SKI, SSR2, EEA1, DCAF8, KLF3, STAMBPL1, PRSS2, GPR19, NMT1, GNA11, SLC27A4, LIMS1, PLOD1, DDX39B, CELSR1, FOXO4, NCKAP1, GNB5, SLC25A23, SPINT1, KISS1R, HJV, NKTR, DTNB,
MTAP, B3GALNT1, ECHDC1, NAGK, GYPA, PPP4R3B, HEXIM1, IFT25, USF2, TMTC4, TNRC6B, SEPTIN2, PARP9, FNBP4, TMEM14A, UGT2A3, MTMR4, UIMC1, PLEK2, LAMTOR2, UGT2B4, DUSP9, OR8B8, ERFE, PMP2,
ZNF354C, TSSK2, FMC1, BACC1, TEX11, SERPINB12, STK32C, WFDC12, OXCT2, ANKRD23, ATG2A, LRFN2, NEU4, RUBCNL, TYMP, MT1H, SLC5A3, IFNGR2, OXA1L, RNASE2, TRMT44, OCIAD2, HOOK2, SLITRK5, KCNIP3,
BHLHE22, LYRM1, IFNLR1, CNNM4, UPK1B, LRRN4, DYNLT2B, CAPSL, SMU1, DHX29, MRPS17, HERC3, SEC14L3, RAB29, MTIF2, MRPS18C, ZNRF3, ARHGAP25, PHOSPHO2, PRR5L, POFUT1, EMC8, LONRF1, EFL1, TMEM214,
HAUS1, MTERF2, LCORL, SYDE2, CRTC2, PIGN, PUF60, FAM3B, IMMP1L, RAB4B, CCDC12, ZBTB14, CEP135, GRAP, CNIH2, ADRA2B, TYR, TRAPPC3, ZCCHC14, CPVL, ERICH1, TM2D2, TM2D3, WDR74, SMNDC1,
CDC26, MMP19, FTSJ3, MRPL27, HIPK1, NUDT12, TTLL1, SLC30A3, RSPO1, LRRC58, EPS8L3, CELF4, HMGXB4, RASL10A, NHLRC3, SF3A3, GPR87, MIR122, GCNT1, GBX2, TMC5, PPA2, KIFC3, GFM1, IGSF6,
HERC5, MECOM, CLPX, SNN, UCHL5, NPEPPS, MPP7, ASGR2, SLC35B1, DDOST, RAP2B, SNRPA1, SEMA6D, TRIAP1, SRSF6, HDHD3, NKX2-5, ISOC1, STXBP6, BAZ2B, LTA, GPHN, TEP1, RPS9, TG,
FGF10, IL10RA, RPLP0, IFNA1, COL4A2, HEY1, ITGAX, CHRNA5, KRT7, CCL1, SMARCA4, AEBP1, GLG1, BRWD1, PRKCSH, PKD1, EIF4E2, TK2, MC2R, CPLX1, TMEM176A, DNAJC5, PRKAG2, PGC, SCAMP5,
RPN1, TAPBP, FLRT3, NUDC, PLPBP, C8A, MAP6, MYADM, INPP4B, CMTM6, FZD8, SP100, LRIG3, SNX16, RCN3, MCC, UBE2K, FASTKD4, AFAP1, EHD2, MOCS1, ASF1A, MBNL3, PEX2, SPA17,
FZR1, MIR638, IL2RB, LEFTY2, TP73, UBE2Q2, VMO1, TBKBP1, UBE2J2, ALKBH3, SNW1, KRT6B, PALM, EPB41L4A, MIR10A, LPAR4, POU3F2, ANKRD2, PPP1R3D, WAC, CCDC136, BRF1, PARD6A, ROGDI, SLC35B4,
MIR20A, RPS6KA4, CTDP1, GIMAP5, IMP4, MED24, BCL9L, ACAP3, GSDMD, PCNX1, HIRA, HS6ST1, ARL6, PTDSS1, SRRT, VTI1A, TBC1D10A, TIGD2, CNKSR1, TBC1D19, FAM50A, DRC8, ACSF3, RFX7, STK11IP,
SMYD4, NOC2L, TOMM40L, SLC7A6OS, LDAF1, GRIP1, ZFYVE19, AHSP, CDC14A, SH3GL1, XPNPEP3, PFDN2, ASPSCR1, MYL6B, GPR27, RPP30, NCBP2, DUSP12, EXOG, MYT1L, DNAJC8, CPNE4, ATP13A3, CLIP2, SF3A2,
C1QTNF1, CCDC126, WIPF3, SNUPN, SYNPR, CNIH3, AHCYL2, GABRB2, FAIM2, CASP8AP2, MCTP1, C5AR1, NDUFB8, RFK, PCSK2, ADCY2, XRCC2, KCTD15, DAAM1, SEC14L2, DIAPH3, WFDC1, MFHAS1, AUTS2, CYP2C18,
NAV3, ABHD6, ATL2, UQCR11, NIPSNAP1, GALNT7, EPSTI1, CD37, DGKA, RBM33, LGALS4, DNASE1, DOCK4, KCNJ4, CCRL2, BOP1, EIF2AK4, P2RY6, PPP2R5C, RRAGD, ACP2, RFWD3, PACSIN2, PHF11

Set: Weight Gain
Link: http://ctdbase.org/detail.go?type=disease&acc=MESH:D015430
